# progressive myoclonus epilepsy 6

Organism: Danio rerio
Source: Alliance of Genome Resources disease annotations
Evidence codes: IEA electronic annotation

A progressive myoclonus epilepsy characterized by onset of ataxia in the first years of life, followed by action myoclonus and seizures later in childhood, and loss of independent ambulation in the second decade that has material basis in homozygous or compound heterozygous mutation in the GOSR2 gene on chromosome 17q21.32.

Associated genes (1):
- gosr2 (golgi SNAP receptor complex member 2): implicated via orthology, IEA based on BOS1 (Sce), GOSR2 (Hsa)

Identifier: DOID:0111449
Synonyms: EPM6; GOSR2-related progressive myoclonus ataxia; North Sea progressive myoclonus epilepsy; PME type 6; progressive myoclonic epilepsy 6; PROGRESSIVE MYOCLONIC EPILEPSY TYPE 6
Parent terms: is a autosomal recessive disease; is a progressive myoclonus epilepsy
